Disease: Monomelic amyotrophy
Species: Homo sapiens
Database: Orphanet rare diseases and associated genes
Description: Monomelic amyotrophy (MA) is a rare benign lower motor neuron disorder characterized by muscular weakness and wasting in the distal upper extremities during adolescence followed by a spontaneous halt in progression and a stabilization of symptoms.
Identifier: ORPHA:65684
Parent terms: is a Acquired motor neuron disease

Associated genes (2):
- CEP126 (centrosomal protein 126): major susceptibility factor, PMID:22264561
- CPLANE1 (ciliogenesis and planar polarity effector complex subunit 1): major susceptibility factor, PMID:22264561
